Organism: Homo sapiens
Source: ChEA3 tissue library, innate immunity
Content: genes co-expressed with the factor in samples of this tissue

Co-expressed genes (299):
IFNL2, IFNL3, MBOAT4, DUX4L9, LCE5A, GSX2, HAO1, CTAGE6, IFNA2, IFNA6, HMGB1P17, RP11-385J1.3, IFNA22P, DBF4, TMEM267, IFNA17, SCAND3P1, IFNA8, RP11-44N12.4, NR5A2, IFNA7, AC106901.1, IFNWP9, IFNA13, IFNA5,
IFNWP18, IFNA10, C2orf78, IFNL1, NDUFS5P5, IFNA4, GALNT3, IFNW1, GLYATL1B, HARS1, WARS1P1, IL18RAP, IFNA14, IFNWP5, STUM, PGBD4P5, HOXC12, IFNE, RP11-402P6.9, IKZF2, AL590763.16, IFNA21, RP11-402P6.13, NEXN, KRT18P22,
PROB1, IFNA1, IFNB1, PLAAT2, IFNA11P, IFNA16, CXorf49, CXorf49B, IGLJCOR18, PMCH, ADAR, PUS10, BET1, RP11-47A17.2, GLYATL1P4, RP11-114H7.3, SIX1, RAET1L, CTB-152G17.4, SHISA3, TRDJ4, IFNWP4, SSTR3, DSC1, AC006987.6,
WNT10A, IFNWP19, RP11-566K19.5, TP63, RP11-197O8.1, ERICH3, C5orf34, CLECL1, CNGB3, IQCB2P, ARHGAP11B, RNF115, RP11-402P6.12, SH2D4A, SAMD9L, C1GALT1P3, MNAT1, LIPJ, OR5A1, IL12A, C21orf91, SPAG6, SPDL1, TSPAN13, PZP2P,
IGLVVII-41-1, SMC6, OR4D6, TLR7, OR8R1P, NMI, THEM7P, CEP55, RP11-320N7.1, SRPK2, RAMP2, IFI16, RP11-393K19.1, BNIP3P11, SIX4, ASPM, FOXA1, IFT56, TRDC, RPL36P19, PNOC, SMARCD1, KPNA2, GEN1, SERPINB12,
TRDJ2, BSPRY, DKK1, ARHGAP42, OAS2, TAC3, XRCC5, IFNLR1, NUP205, IGKV5-2, AC005682.6, ANKRD20A17P, KIF20B, CDCA2, NUDCD1, DLX1, HOMER1, NUP153, CYB5B, OR4D10, TMPO, POU3F1, RINT1, GINS1, SUB1,
FYTTD1, MED6P1, SAMD9, CDKN2C, THAP12P5, DUSP11, KARS1, RP11-38J22.2, HYDIN, HOXB4, KHK, RP11-140C18.2, KIF14, CCDC68, TTK, RP11-69H7.4, NSRP1P1, MED28P4, BUB1, SCGB1D5P, PIP5K1A, TMCC3, TRDJ3, SGO2, AC006160.8,
FOXC1, KRTAP4-3, MIA, SEC61B, PAIP1, UTP20, GLT1D1, RTL9, NT5C3A, ABCD2, SHCBP1, RP11-717K11.2, SLC6A9, CIP2A, NUP160, CERS6, SGCZ, TOP2A, KIF18A, LLNLF-191E4.2, MTA2, ANKRD30BL, GPR34, NUF2, RORB,
LTA, ABCB10, INTS12, WNT10B, NF1P3, C5orf22, EIF2AK2, DLGAP5, AURKA, ESYT2, RUBCN, SLC38A5, IFIT2, BRIP1, FGF16, DSG2, IDH3A, RP11-449D8.3, MELK, FANCM, RP1-37N7.6, FOXB2, BORA, SLC15A4, CTD-2033D24.2,
RP11-365F18.6, KIF11, HOXB2, RP11-116B13.1, AC018634.9, TGS1, TASL, B3GNT2, TTF2, ASF1A, RP1-302G2.5, USP18, STIL, KNL1, TXNDC5, PTBP3, DCK, RP11-101P17.14, HMGN1P12, CCT2, TOX4, SSR1, RP11-342F17.1, RP11-811I15.1, PHB1P13,
JADE3, CTC-788C1.2, RP11-551L14.8, PUS7, CRHBP, ESPL1, CENPF, ZNF107, CENPE, BCL2L13, WDR75, SF3B3, TSEN15, HLA-DPA3, CHODL, ZNF385C, CCNB1, TRANK1, PIK3CG, LRRC59, LHFPL1, KLHL41, ILF2, RP4-714D9.4, EXOSC9,
RAB29, PDE7A, PARPBP, SCT, HOXB3, ONECUT2, PCED1CP, NCAPG, PRAC2, SIRAL2, CDC27, RPL12P10, KDM4D, SPATA24, PDS5A, GRSF1, CALCRL, TYW3, CD38, ERH, ERLEC1P1, ZFHX3, RPL30P1, SENP1

Transcription factor: MSGN1 (mesogenin 1)
